pyruvate kinase activity
Bos taurus, Gene Ontology annotations

Catalysis of the reaction: ADP + H+ + phosphoenolpyruvate = ATP + pyruvate.

Identifier: GO:0004743
Parent terms: is a phosphotransferase activity, alcohol group as acceptor
Aspect: molecular function
Evidence codes: IEA electronic annotation

Genes annotated directly (2):
- PKM (pyruvate kinase M1/2): enables, IEA
- PKLR (pyruvate kinase L/R): enables, IEA
